Organism: Homo sapiens
Source: ChEA3 tissue library, liver
Content: genes co-expressed with the factor in samples of this tissue

Co-expressed genes (300):
TMEM158, CAVIN1, VEGFC, SMURF2, AFAP1, LAMA4, GPR176, LGALS1, HOXA7, LOXL2, RGS20, HOXA6, APCDD1L, RAI14, P3H3, VIM, CALU, FOXD1, AXL, HOXA11, FJX1, TMEM35A, TPM4, RP11-331F4.4, HOXA9,
HRH1, MYO5A, HOXA10, CRIM1, ARSJ, MYOF, TXNDC5, CAV1, ITGB1, FOXF1, TPM2, LRRC8C, CHN1, UCHL1, MMRN1, TWIST2, ADAMTS18, FRMPD4, SERPINE1, CEP170, LBX1, FKBP14, APLN, ULBP1, NCS1,
MYH9, PRDM8, MARCHF4, ADAM9, AK5, TNFRSF10D, LUZP1, TRAM2, CLIC4, RAX, FRMD6, NRIP3, SIX1, TWSG1, ADAMTSL1, LPAR1, COL13A1, AKAP12, RPL7AP28, NAV1, ECE1, EPHB2, CACNA2D1, PTX3, EEF1A1,
TUBB6, IKBIP, HOXD11, ABCC1, HOXD8, SACS, EDIL3, SYT11, SLFN12, HOXB4, HOXB5, PARVA, CNTNAP1, TMEM237, GATA2, TRIO, ACVRL1, ZNF521, XXYLT1, MSRB3, SLFN11, HSPD1P16, PDLIM4, SNAPC1, DZIP1,
HOXB6, BDNF, HOXD3, CBARP, DDR2, SPOCK1, SASH1, NES, FOXL1, BHLHE23, ANO4, RP11-382A20.3, SEPTIN2, TUBA1A, SCARA3, LOX, ACTN1, IFNE, EPB41L3, SLC7A11, PLOD2, EPAS1, CKAP4, FLNA, POPDC1,
SFRP1, SPACDR, SMAD3, PTPN14, PPM1F, ABL1, PIANP, RGMB, SNTB2, SYNC, HIC1, GPR161, UNCX, FGF2, AKT3, POGLUT3, MGARP, SGCB, R3HDM2P1, DNAJC18, NPTX1, CD44, CDH13, MTHFD1L, TBX5,
SYNJ2, FZD6, GJA3, WDR47, RP11-57K17.1, PROCR, ZEB1, TRHDE, TGFB1I1, CRYBG3, TBX2, PXDN, KIRREL1, RPS20P31, FSTL1, PCDHGA11, EFEMP2, VWF, RP11-404P21.8, REEP2, CH17-296N19.1, CHPF2, FHL2, EFEMP1, NXN,
DLX2, TSHZ3, ARHGAP22, HOXD10, GNG12, KCNK2, MCAM, RPSAP52, CLIP3, GLT8D2, SYDE1, ARHGEF10, TCEAL7, SLC32A1, ARHGAP31, CTHRC1, GLCE, INSYN2B, PEA15, MXRA7, PCDH10, F2R, GLI2, LATS2, MAP1A,
NT5E, CCDC140, PLAT, PDE5A, SPATS2, INA, EOGT, MB21D2, SRPX2, SH3RF3, IL11, RP11-686D22.7, CEND1, LRRC17, DBIL5P, CLDN11, CHRM2, MICB, TMTC1, FZD2, CAMK1G, NALF1, LOXL1, MEX3B, MMRN2,
POFUT4, ODAD2, ARHGAP23, STX6, CAVIN3, CPT1C, SHC3, WNT5B, DYNC1I2, GNAI2, DCHS1, PNMA2, QRFP, DKK3, FRMD5, ITGA2, NUDT11, NXPE3, TINAGL1, OLIG2, SMIM43, METRNL, WDFY1, SIX4, FMN2,
TP53BP1, HOMER3, GNB4, NIBAN2, SNPH, MAP4, LTBP2, RP11-1166P10.1, LRCH2, SCRN1, GALNT5, ARMC9, EYA4, TIMP2, TRPC4, NKX6-1, HMGA2, PCDHGA12, STC2, LRP11, GREM1, DESI2, PGM5P4, RP11-598D12.4, NSF,
NEUROG2, RBMS2, BBS7, FOXC2, PFN2, CSDC2, THBS1, PKM, GLIS1, PRPH2, HOXB2, PAX3, ANXA5, FEZ2, POLR3D, CEP55, RAB23, NUDCD1, PPM1AP1, CDK17, SOCS5, ECSCR, RECQL, RP11-460B17.1, CAVIN4

Transcription factor: HOXA5 (homeobox A5)
